Alouatta seniculus: curated Gene Ontology annotations
Source: UniProt-GOA
Evidence codes: ISS sequence or structural similarity

C-C chemokine receptor activity (molecular function, GO:0016493)
- CCR5 (C-C chemokine receptor type 5): enables, ISS

chromosome (cellular component, GO:0005694)
- PRM2 (Protamine-2): located in, ISS

external side of plasma membrane (cellular component, GO:0009897)
- CCR5: located in, ISS

nucleus (cellular component, GO:0005634)
- PRM2: located in, ISS

plasma membrane (cellular component, GO:0005886)
- CCR5: located in, ISS
- MC1R (Melanocyte-stimulating hormone receptor): located in, ISS

spermatogenesis (biological process, GO:0007283)
- PRM2: involved in, ISS
